mitochondrial complex IV deficiency nuclear type 1
Rattus norvegicus, Alliance of Genome Resources disease annotations

A COX deficiency, benign infantile mitochondrial myopathy that has material basis in homozygous or compound heterozygous mutation in the SURF1 gene on chromosome 9q34.2.

Identifier: DOID:0070491
Synonyms: MC4DN1
Parent terms: is a autosomal recessive disease; is a COX deficiency, benign infantile mitochondrial myopathy
Evidence codes: IEA electronic annotation

Associated genes (1):
- Surf1 (SURF1, cytochrome c oxidase assembly factor): implicated via orthology, IEA based on SURF1 (Hsa), Surf1 (Dme)
